# regulation of binding

Organism: Homo sapiens
Source: Harmonizome dataset GO Biological Process Annotations 2015
Set type: biological process

Any process that modulates the frequency, rate or extent of binding, the selective interaction of a molecule with one or more specific sites on another molecule. (Gene Ontology, GO_0051098)

Genes (234):
BAMBI, USP33, ERCC2, YBX2, P2RY1, PLXND1, ZNF675, MED25, BRD4, SLN, SRI, RARA, CDK9, STK4, TRAF2, CCL23, PKD1, TXN, RSF1, EBF2, PER2, PLK2, CRTAC1, HSP90AB1, H2BC1,
EIF2AK3, AURKB, NEK2, TEX14, HMGB2, SRC, PARP1, ACD, HMGA2, PITX2, SENP2, DVL1, BLM, PLK1, MAD2L2, CTNNBIP1, HDAC4, EDF1, NKX3-1, EPB41, NOG, S100A10, ANXA2, LFNG, BCL2,
DAB2, CYP2D6, BAX, AIDA, DPH3, ITGA2, SLPI, PRKCD, ISL1, STUB1, RAPGEF2, ADD1, RAN, MITD1, PLCL1, GCG, IRF4, STK3, PRMT7, E2F1, BMP4, JAK2, WAPL, PEX14, HSPA5,
STING1, SNAPIN, NME1, EPB41L5, PON1, ABL2, ITGA4, TFAP4, PLCL2, WFIKKN2, SMARCA4, MAPK8, CARM1, WNT3A, ZFP90, TMBIM6, TGFBR1, TGFBR3, TWIST2, TWIST1, GTPBP4, EP300, SPAG8, GOLGA2, MEF2C,
ID2, TMC8, MSX2, CTBP2, MAPRE1, TGFB1, HAND1, SUMO1, MEPCE, ATR, TDG, MFNG, CDK5, CLIC2, DOT1L, ARRB1, ADD2, ITGB1BP1, TLE5, GREM2, HDAC5, ANGPT1, CSNK2B, TRIB3, TIRAP,
CTHRC1, MAPRE3, GATA1, SORL1, TICAM1, PYGO2, PEX19, HERPUD1, FKBP1A, LDLRAP1, APLP2, NFKBIA, IL10, HABP4, IFIT1, PRKN, HJURP, CRBN, TRAF6, SPTA1, BTBD1, AURKA, SMAD2, TRAF4, MAPK3,
NES, IFI16, CAMK1, ID1, CAV1, CCM2L, TCF7L2, PAX7, SMARCD3, PSEN1, SPAG9, WFIKKN1, MSX1, RALB, VTN, LHX2, DAB2IP, PARK7, HAND2, ARRB2, PTPRF, PLAUR, DDIT3, PDX1, SKI,
ZNF462, CAPRIN2, NRP1, RFNG, PCBD1, HMGB1, KRIT1, NRG1, CDC42, AKTIP, MYOCD, LRPAP1, CEBPG, PRKACA, MDFI, HMOX1, SP100, PSEN2, ZFPM1, IGF1, HEY2, BAK1, PLN, SIRT2, SMAD4,
CDON, ANKRD33, HOPX, MEN1, BCL3, EGF, PPARA, GSK3B, LRRK2, ADRB2, IFIT2, GATA3, GZMA, PRMT8, KDM1A, HES1, SMO, HEY1, MMP9, TNKS, ADAM15, LEF1, CSF3, BTAF1, ADRB3,
RUVBL2, JUN, ADIPOQ, SMAD3, SOX11, SIN3A, APP, NEUROD1, HIPK2

Link: http://amigo.geneontology.org/amigo/term/GO:0051098
